# D-glucose import across plasma membrane

Organism: Escherichia coli K-12
Source: Gene Ontology annotations
Aspect: biological process
Evidence codes: IDA direct assay; IMP mutant phenotype

The directed movement of D-glucose from outside of a cell, across the plasma membrane and into the cytosol.

Genes annotated directly (4):
- manX (mannose-specific PTS enzyme IIAB component): acts upstream of or within, IDA PMID:5545083
- manY (mannose-specific PTS enzyme IIC component): acts upstream of or within, IDA PMID:5545083
- manZ (mannose-specific PTS enzyme IID component): acts upstream of or within, IDA PMID:5545083
- ptsG (glucose-specific PTS enzyme IIBC component): involved in, IMP PMID:1097393; IDA PMID:3029764

Identifier: GO:0098708
Synonyms: glucose import across plasma membrane; glucose import into cell
Parent terms: is a hexose import across plasma membrane; is a D-glucose transmembrane transport
